Organism: Homo sapiens
Source: Harmonizome dataset DisGeNET Gene-Disease Associations
Set type: disease
Association: gene-disease associations curated from genetic association studies
Measurement: genetic association by data aggregation from genome-wide association and other genetic association studies

Genes (71):
MYC, KLK3, TGFB2, CDKN1B, ESR1, PAX5, PHB1, CYP17A1, APC, MLH1, LASP1, SLC2A1, DDT, ESR2, NBN, ALDH2, ERBB2, AR, CXCR4, CCND1, BRIP1, FGFR2, HFE, ATM, RPA2,
PAX6, COMT, MIB1, ABCC11, ESYT1, IFNA2, VDR, OGG1, BRCA1, PGR, MCC, BRCA2, COX11, ZNF217, DACH1, CILK1, GATA3, CYP19A1, RARRES2, TOP2A, TGFB1, CHEK2, IGF2, NLRP2, BCL2L11,
CDH1, NAT2, LYPD4, RASSF1, RAD51B, CYP1A1, PALB2, TP53, PTEN, SIX1, PIK3CA, CYP1B1, LATS2, CD274, MKI67, BCL2, MUTYH, MAP3K20, PPM1D, NR1I2, TOX3

Gene set: Female Breast Carcinoma
A breast carcinoma that is manifested in the female breast. (Human Disease Ontology, DOID_7843)
Link: https://www.disgenet.org/browser/0/1/0/C0007104
